Organism: Homo sapiens
Source: Probes & Drugs

Targets (5):
- ATIC (5-aminoimidazole-4-carboxamide ribonucleotide formyltransferase/IMP cyclohydrolase): biochemical pActivity 5.12
- SENP2 (SUMO specific peptidase 2): biochemical pActivity 4.55
- SENP7 (SUMO specific peptidase 7): biochemical pActivity 5.72
- SUMO1 (small ubiquitin like modifier 1): biochemical pActivity 4.76
- SUMO2 (small ubiquitin like modifier 2): biochemical pActivity 4.76

Compound: NSC-58046
